# NB6

Organism: Homo sapiens
Source: Harmonizome dataset Sanger Dependency Map Cancer Cell Line Proteomics
Set type: cell line
Association: gene-cell line associations by differential expression of genes across cell lines
Measurement: protein expression by mass spectrometry

Higher abundance (99):
KCTD15, XPO5, MYCN, GDI1, CSNK1E, LOC102723897, GABARAPL2, KIF21A, DIS3L2, TUBB3, DCAF7, KLHDC4, ELAVL2, HMGN3-AS1, HERC2, AGAP3, HYPK, STX2, TBCD, FTO, BICD2, CHMP1A, CNRIP1, ACACA, MVD,
PFKM, CCDC43, PYGL, TRMT1, HOXC10, COL1A2, RNY3P2, RUFY3, CARM1, EIF2B4, LGALSL, CDC42EP4, PUS7, IST1, NLN, SORD, DNAJC12, GPSM1, SUGP2, UXT, IFNAR1, TMEM97, PDCL, ABI2, B4GALNT1,
ARMC6, TUBB2B, TXNL4B, PODXL2, NFKB2, HMBOX1, ISOC1, MPST, RPTOR, NUDT9, PDXP, UBAC1, TERF2IP, LANCL1, ZNF512, HSDL1, BDH2, GSK3B, JMJD7, FOXK2, ATAT1, RFC2, ACTR1A, EIF4A2, KCTD12,
ATXN2, INPP4A, PPAT, RAP1GDS1, DLGAP4, PREP, TBCB, AASDHPPT, COPS7B, CEP170, NTMT1, CFDP1, CAMSAP1, BLMH, ADGRG1, ASPSCR1, HSPA4L, PTPRS, CEP44, SMARCA4, RAC3, CNTN1, VARS1, DCTN4

Lower abundance (100):
SLC12A9, CYB5A, AGRN, HLA-C, IDH3B, CALR, SUCLG2, EDN3, ACAA1, KSR1, ALPK3, NUCB2, OAS2, SQSTM1, SF3B4, TOMM40, MLEC, DDRGK1, BCAP31, GNAI2, SLC25A12, SLC1A5, IL27RA, HCLS1, SCAMP2,
GLB1, ORC1, P4HB, LOC105376559, AP2A1, MCAM, EMC10, LAMP2, RHOG, NKRF, ESYT1, B2M, PEG3, CDK5RAP3, GOSR2, USE1, TEX264, ACTBL2, CLN6, ESYT2, KRT19, STOM, PEX6, GRN, LARS2,
FCHO1, KRT18, MYL6, GSK3A, PATZ1, SSR3, PTBP3, IRF3, AHNAK, CLSTN1, RP2, RHOC, ARPC4, STX7, YME1L1, METTL9, TMEM126A, IDH3A, IQGAP1, BET1, LAMTOR2, HNRNPUL1, SVIL, ATF4, PURA,
NAPA, SSR4, ROMO1, HSDL2, ERP44, ANXA11, PCYOX1, TMC5, HNRNPF, SIL1, HSPA5, TSLIG2, TRAPPC12, LMNA, SSR1, CANX, TMEM109, FAM184B, SDE2, C5orf15, ALDH16A1, HCCS, TBC1D22A, OVCA2, LAMP1

Link: https://cellmodelpassports.sanger.ac.uk/passports/SIDM00253
